Organism: Xenopus tropicalis
Source: Gene Ontology annotations
Aspect: biological process
Evidence codes: IBA biological aspect of ancestor; IEA electronic annotation

Genes annotated directly (2):
- mars1: acts upstream of or within, IEA | involved in, IBA
- mars2: acts upstream of or within, IEA | involved in, IBA

GO term: methionyl-tRNA aminoacylation
The process of coupling methionine to methionyl-tRNA, catalyzed by methionyl-tRNA synthetase. The methionyl-tRNA synthetase is a class-I synthetase. The activated amino acid is transferred to the 2'-OH group of a methionine-accetping tRNA. The 2'-O-aminoacyl-tRNA will ultimately migrate to the 3' position via transesterification.
Identifier: GO:0006431
Parent terms: is a tRNA aminoacylation for protein translation
